Organism: Homo sapiens
Source: Enrichr library lncHUB lncRNA Co-Expression
Set type: genes whose expression correlates most with the named gene across public RNA-seq samples
Resource: https://amp.pharm.mssm.edu/lnchub/

Genes (100):
NR1I3, PON3, MTHFS, DAO, ABCG5, APOC3, HAAO, CYP4F2, ARID3C, PON1, PLGLB1, BPIFA2, HSD17B13, HSD17B6, RBP4, SLC2A2, PRH2, TPPP2, GSTA2, PFKFB1, SLC38A4, KLKB1, CFHR2, CIDEB, CYP2B6,
F9, ABCB4, ADH1A, GNMT, HTN1, UGT2B10, ARG1, PXMP2, IGSF23, C8B, PIPOX, CFHR4, ADH4, CYP7A1, ABCG8, TLCD4, CYP2C8, PRR27, PRH1, F11, CYP8B1, KNG1, FETUB, SLC13A5, F12,
SARDH, SLC27A5, GPLD1, A1CF, HTN3, APOF, MAT1A, C6, CST4, ABCA6, HAL, SPRYD4, AMDHD1, UROC1, GLYCTK, GYS2, SLC25A47, C8A, MMUT, ITIH3, HTR3E, SCP2, SLC10A1, CA6, ST20-MTHFS,
SERPINA10, ACSM5, AKR1D1, HRG, OXER1, RDH16, IL27, SERPINC1, CYP2A13, ABCB11, AGXT, ITIH4, GBP7, F13B, CYP4A22, UPB1, GLS2, HPR, PLGLB2, TTC36, LPO, SLC38A3, APOA5, MIP, TFR2

Gene list: LINC02160
